Relations of Homo sapiens KIRREL2 in MSigDB transcription factor motif sets, through Pathway Commons

KIRREL2 has its expression controlled by GATA1; LMO2; MAZ; MYOD1; NF1; PITX2; PTF1A; REPIN1; RFX1; TAL1; TCF12; TCF3; TCF4; TFAP4; YY1.